GO term: IDP phosphatase activity
Species: Sus scrofa
Database: Gene Ontology annotations
Description: Catalysis of the reaction: IDP + H2O = IMP + H+ + phosphate.
Identifier: GO:1990003
Synonyms: IDPase activity; inosine diphosphatase activity; inosine-diphosphatase activity
Parent terms: is a nucleoside diphosphate phosphatase activity
Aspect: molecular function
Evidence codes: IEA electronic annotation; ISS sequence or structural similarity

Genes annotated directly (3):
- CANT1 (calcium activated nucleotidase 1): enables, IEA
- ENTPD1 (ectonucleoside triphosphate diphosphohydrolase 1): enables, ISS; IEA
- NUDT16 (nudix hydrolase 16): enables, IEA
